Organism: Mus musculus
Source: Mouse Genome Informatics, Mammalian Phenotype annotations of single-gene genotypes

Genes whose perturbation gives this phenotype (1):
- Prkar1a (protein kinase, cAMP dependent regulatory, type I, alpha): Prkar1a<tm1.1Lsk>/Prkar1a<+> PMID:20421483

Phenotype: increased Schwannoma incidence
greater than the expected number of benign, encapsulated nerve sheath tumors composed of Schwann cells, in a specific population in a given time period; usually associated with a peripheral or cranial nerve
Identifier: MP:0010310
Synonyms: increased neurilemoma incidence; increased neuroschwannoma incidence; increased Schwann cell tumor incidence; increased Schwann cell tumour incidence
Parent terms: is a increased nervous system tumor incidence
